Organism: Mus musculus
Source: MSigDB 2026.2.Mm, Mammalian Phenotype Ontology

Members (7):
- Akt1 (Akt serine/threonine kinase 1)
- Adamts10 (ADAM metallopeptidase with thrombospondin type 1 motif 10)
- Ten1 (TEN1 telomerase capping complex subunit)
- Adamts17 (ADAM metallopeptidase with thrombospondin type 1 motif 17)
- Ppard (peroxisome proliferator activator receptor delta)
- Cbs (cystathionine beta-synthase)
- Hr (Hr, lysine demethylase and nuclear receptor corepressor)

Gene list: MP_THIN_HYPODERMIS
reduced thickness of the irregular layer of loose connective tissue containing fibroblasts, adipose cells, and macrophages, that is immediately deep to the skin and superficial to the deep fascia
Exact source: MP:0004126
